Organism: Homo sapiens
Source: DGIdb

Targets (5):
- AKT1 (AKT serine/threonine kinase 1): inhibitor; ChEMBL
- AKT2 (AKT serine/threonine kinase 2): inhibitor; ChEMBL
- AKT3 (AKT serine/threonine kinase 3): inhibitor; ChEMBL
- RPS6KB1 (ribosomal protein S6 kinase B1): inhibitor; ChEMBL
- RPS6KB2 (ribosomal protein S6 kinase B2): inhibitor; ChEMBL

Compound: XL-418
